Gene set: intrinsic component of external side of plasma membrane
Species: Homo sapiens
Database: Harmonizome dataset GO Cellular Component Annotations
Description: The component of a plasma membrane consisting of gene products and protein complexes that penetrate the external side of the plasma membrane only, either directly or via some covalently attached hydrophobic anchor. (Gene Ontology, GO_0031233)
Link: http://amigo.geneontology.org/amigo/term/GO:0031233
Set type: cellular component
Association: gene-cellular component associations from curated gene annotations
Measurement: association by literature curation

Genes (21):
FLT3LG, CEACAM5, ADAM9, HYAL2, FOLR1, GPIHBP1, GGT5, EFNA5, GP1BA, GGT7, GGT1, GGTLC2, F3, PKHD1, F10, CA4, FOLR2, CD59, GGT6, GGTLC1, THY1
